# mannose metabolic process

Organism: Homo sapiens
Source: Gene Ontology annotations
Aspect: biological process
Evidence codes: IBA biological aspect of ancestor; IDA direct assay; IEA electronic annotation; ISS sequence or structural similarity; TAS traceable author statement

The chemical reactions and pathways involving mannose, the aldohexose manno-hexose, the C-2 epimer of glucose. The D-(+)-form is widely distributed in mannans and hemicelluloses and is of major importance in the core oligosaccharide of N-linked oligosaccharides of glycoproteins.

Genes annotated directly (3):
- HK1 (hexokinase 1): involved in, ISS
- PMM2 (phosphomannomutase 2): involved in, IBA
- PMM1 (phosphomannomutase 1): involved in, IDA PMID:16540464; TAS PMID:9070917; IBA

Genes annotated directly: involved in, IEA (5):
MAN2A1 MAN2A2 MAN2B1 MAN2B2 MAN2C1

Further genes annotated to more specific terms (1):
- MPI (mannose phosphate isomerase)

Identifier: GO:0006013
Synonyms: mannose metabolism
Parent terms: is a hexose metabolic process
Child terms with annotated genes: mannose catabolic process (1)
